Structure: M.vrpaap
Species: Caenorhabditis elegans
Database: Alliance of Genome Resources curated wild-type expression
Description: post-embryonic cell of pedigree M.vrpaap
Identifier: WBbt:0007201
Parent terms: is a post-embryonic cell

Genes expressed here (2):
- scc-1 (Sister chromatid cohesion protein 1): (Nematoda Life Stage, immunohistochemistry) PMID:12808038
- sem-2 (Transcription factor sem-2): (Nematoda Life Stage, in situ reporter) PMID:21307099
